# MAPK1 (mitogen-activated protein kinase 1)

Organism: Homo sapiens
Source: KEA3, ARCHS4.coexp library
Content: genes co-expressed with the kinase across public RNA-seq samples

Co-expressed genes (300):
ABCA2, ABCB10P4, ABL1, ABR, ACTR2, ADAMTS14, ADAMTSL4, ADCY1, ADD1, ADGRB2, ADO, AGAP2, AK5, AKAP11, ALDH1A2, AP2B1, APP, ARF3, ARHGAP35, ARHGEF11, ARHGEF12, ARHGEF2, ARHGEF25, ARPP21, ASPNAT,
ATP11B, ATP1A1, ATP1A3, ATP2A2, ATP2B2, ATP2B3, ATP8A1, ATP9A, ATXN7L3, BAG6, BCL2L2, BCR, BLTP2, BMP2K, BRSK1, BSN, CA11, CAB39, CADM2, CADM3, CALM1, CALM3, CAMK2A, CAMKK2, CAMTA2,
CANX, CBX7, CCNY, CIZ1, CLSTN1, CLSTN3, CLTC, CMTR1, CNOT1, CNTNAP1, CPED1, CPLX2, CRKL, CTCFL, DDN, DDX17, DGCR2, DGKZ, DIAPH1, DIRAS1, DLG4, DMTN, DMXL2, DNAJB2, DNAJC5,
DNAJC6, DNM1, DYNC1H1, DYNLL2, ECPAS, EEF2, EPB41, ESYT2, FAIM2, FAM168A, FAM168B, FAM178B, FAM199X, FAM20B, FAM78A, FBXL16, FBXO41, FRMPD4, GABBR1, GABRD, GAGE1, GANAB, GAS7, GATA1, GDI1,
GIT1, GLUL, GLYR1, GNAO1, GNB1, GPR158, GRIN1, GRIN2A, GSK3A, GTF2IP4, GTPBP2, HIRA, HK1, HNRNPUL2, HOXB9, HPCA, HPCAL4, ICAM5, IDS, IGF2R, IPO7, IQGAP1, IQSEC1, IQSEC2, ISY1-RAB43,
ITPK1, KCNA2, KCNC3, KCNH2, KCNJ9, KCTD2, KDM5C, KIAA0513, KIF1A, KIF5A, KLF13, KPNA4, LDB1, LGI3, LMTK1, LRRK2, LYNX1, LZTR1, MADD, MAGEB1, MAN2A2, MAP1A, MAPK8IP1, MAPK8IP3, MAPRE3,
MED15, MEGF9, MFN2, MINK1, MPP1, MPRIP, MS4A2, MSN, MTOR, MTPN, MTSS2, MTURN, MYO5A, NACC2, NAPB, NCDN, NCKAP1, NCOA4, NCS1, NDRG4, NGEF, NNT, NOP9, NPTN, NRDC,
NRGN, NUP214, OGFRL1, OR51B4, OSBPL8, PACSIN1, PAFAH1B1, PBX2, PDPR, PHF19, PHF24, PHYHIP, PI4KA, PICALM, PIM1, PIP4K2B, PIP5K1C, PKP4, PLEKHM2, PLXNC1, PNMA8B, PPFIA4, PPM1F, PPP1R9B, PPP2R2C,
PPP3CB, PPP3R1, PPP6R1, PRAME, PREPL, PRKACA, PRKAR1B, PRKCB, PRRC2A, PSD, PSD3, PTBP3, PTK2B, PTPN11, PTPRJ, RAB6B, RAD23B, RAP1GAP, RAPGEF4, RAPGEF5, RASSF2, RBFOX1, RHAG, RHOXF2, RIMS3,
RNF169, RPL23AP42, RPL23AP47, SAGE1, SBF1, SEC14L1, SEPTIN5, SEPTIN8, SETDB2, SH3BP5L, SIRPA, SKI, SLC17A7, SLC25A23, SLC6A17, SLC6A6, SLC6A8, SMAP2, SNPH, SORT1, SP1, SPARCL1, SPTAN1, SPTBN1, SPTBN2,
SREBF2, SSX1, STAT5B, STRN, STX1B, STXBP5, SUPT6H, SV2B, SYN1, SYN2, TAOK2, TASOR2, TATDN2, TECPR2, TEF, THRA, TLE5, TLN1, TMEM151B, TMOD2, TOMM20, TPPP, TPRG1L, TRANK1, TRIM44,
TRIP12, U2AF2, UBAC1, UBQLN1, UBR3, UBR4, UHMK1, UPF1, VARS1, VPS13D, VSNL1, VWDE, WDFY3, WDR82, WDTC1, WNK1, XPO1, XPO6, XPO7, YWHAG, YWHAH, ZBTB18, ZC3H7B, ZER1, ZNF33CP
